FAM53C
Homo sapiens, miEAA, NPInter mature

microRNAs (50):
- hsa-miR-520h
- hsa-miR-7-2-3p
- hsa-miR-520g-3p
- hsa-miR-607
- hsa-miR-151a-3p
- hsa-miR-3159
- hsa-miR-548f-3p
- hsa-miR-3163
- hsa-miR-4263
- hsa-miR-3122
- hsa-miR-1184
- hsa-miR-1246
- hsa-miR-340-3p
- hsa-miR-103a-2-5p
- hsa-miR-524-3p
- hsa-miR-29c-3p
- hsa-miR-744-3p
- hsa-miR-1827
- hsa-miR-18a-3p
- hsa-miR-29b-2-5p
- hsa-miR-490-3p
- hsa-miR-1290
- hsa-miR-767-3p
- hsa-miR-412-3p
- hsa-miR-3065-3p
- hsa-miR-485-3p
- hsa-miR-410-3p
- hsa-miR-296-3p
- hsa-miR-576-3p
- hsa-miR-4252
- hsa-miR-876-3p
- hsa-miR-371a-3p
- hsa-miR-548e-3p
- hsa-miR-369-3p
- hsa-miR-3189-3p
- hsa-miR-889-3p
- hsa-miR-570-3p
- hsa-miR-382-5p
- hsa-miR-6884-5p
- hsa-miR-29a-5p
- hsa-miR-495-3p
- hsa-miR-7-1-3p
- hsa-miR-219a-5p
- hsa-miR-635
- hsa-miR-449b-3p
- hsa-miR-3167
- hsa-miR-335-3p
- hsa-miR-561-3p
- hsa-miR-520d-3p
- hsa-miR-548a-3p
